GO term: DASH complex
Species: Candida tropicalis MYA-3404
Database: Gene Ontology annotations
Description: A large protein complex, containing around 8-10 subunits in yeast, including Duo1p, Dam1p, Dad1p and Ask1p. The complex forms part of the outer kinetochore, associates with microtubules when the kinetochore attaches to the spindle, and plays a role in spindle attachment, chromosome segregation and spindle stability.
Identifier: GO:0042729
Synonyms: condensed nuclear chromosome kinetochore-associated DASH complex; Dam1 complex; DDD complex; Duo1p-Dam1p-Dad1p complex
Parent terms: is a nuclear protein-containing complex; part of outer kinetochore
Aspect: cellular component
Evidence codes: IEA electronic annotation

Genes annotated directly (3):
- DAD1 (Dad1p): part of, IEA
- DAM1 (Dam1p): part of, IEA
- DAD2 (Dad2p): part of, IEA
